cold sensitivity: increased (part 2 of 2)
Saccharomyces cerevisiae S288C, Saccharomyces Genome Database phenotype annotations

Sensitivity to temperatures that are lower than optimal growth temperature.

Genes whose perturbation gives this phenotype, continued:
- PRP16: conditional, classical genetics, restrictive temperature (16°C) PMID:16103217; conditional, classical genetics, reduced temperature (18°C) PMID:17403781; reduction of function, classical genetics, reduced temperature (23°C) PMID:33547186
- PRP2: conditional, classical genetics, reduced temperature (15°C) PMID:24442613; reduction of function, classical genetics, reduced temperature (23°C) PMID:33547186
- PRP22: reduction of function, classical genetics, reduced temperature (23°C) PMID:33547186
- PRP28 (mRNA splicing protein PRP28): conditional, classical genetics, reduced temperature (16°C) PMID:2010088; conditional, classical genetics, nonpermissive temperature (23°C) PMID:38719745
- PRP3: conditional, classical genetics, reduced temperature (13°C) PMID:5488085
- PRP43: reduction of function, classical genetics, reduced temperature (16°C) PMID:16382144
- PRP6 (U4/U6-U5 snRNP complex subunit PRP6): conditional, classical genetics, reduced temperature (13°C) PMID:5488085
- PRP8: reduction of function, classical genetics, reduced temperature (23°C) PMID:33547186; reduction of function, classical genetics, reduced temperature (16°C) PMID:33547186; reduction of function, classical genetics, reduced temperature (16°C) PMID:41167814; 1 more
- PTC6: null, classical genetics, reduced temperature (13°C) PMID:11967829; null, classical genetics, reduced temperature (13°C) PMID:25088474
- PUF6: null, classical genetics, reduced temperature (20°C) PMID:19806183; null, classical genetics, reduced temperature (20°C) PMID:34349113; reduction of function, classical genetics, reduced temperature (20°C) PMID:34349113
- PUP1: conditional, classical genetics, reduced temperature (15°C) PMID:9312134
- RAD6: conditional, classical genetics, reduced temperature (16°C) PMID:10803884
- RCY1: null, homozygous diploid, reduced temperature (15°C) PMID:10029995; null, classical genetics, reduced temperature (18°C) PMID:28057802
- REG1: conditional, homozygous diploid, reduced temperature (13°C) PMID:8005438
- REI1: null, classical genetics, reduced temperature (25°C), severe growth defect PMID:16648468; null, classical genetics, reduced temperature (23°C) PMID:16651379; null, systematic mutation set PMID:17652132
- RET1: reduction of function, classical genetics, reduced temperature (16°C) PMID:30760101
- RFC1: conditional, classical genetics, reduced temperature (17°C) PMID:6749598; conditional, classical genetics, reduced temperature (14°C) PMID:8264593
- RFC4: conditional, classical genetics PMID:11549622
- RHO3: conditional, classical genetics, reduced temperature (14°C) PMID:10588647; conditional, classical genetics, reduced temperature (15°C) PMID:8852836
- RIM101: conditional, classical genetics, reduced temperature (17°C) PMID:8417990
- RIM13: conditional, classical genetics, reduced temperature (17°C) PMID:8417990
- RIM8: conditional, classical genetics, reduced temperature (17°C) PMID:8417990
- RIM9: conditional, classical genetics, reduced temperature (17°C) PMID:8417990
- RNR4: null, classical genetics, reduced temperature (14°C) PMID:9315671
- RNT1: null, classical genetics, reduced temperature (16°C) PMID:23201338
- ROM2: null, classical genetics, reduced temperature (11°C) PMID:9348527
- RPA49: null, classical genetics, reduced temperature (25°C) PMID:9121426
- RPB11: conditional, classical genetics, reduced temperature (16°C) PMID:15987790
- RPB2: conditional, classical genetics, reduced temperature (12°C) PMID:2406558
- RPB3: conditional, classical genetics, reduced growth at 16 C PMID:41126477; conditional, classical genetics, no growth at 16 C PMID:41126477
- RPB4: null, classical genetics, reduced temperature (12°C) PMID:2674672
- RPB5: conditional, classical genetics, reduced temperature (12°C) PMID:9860960
- RPB8: conditional, classical genetics, reduced temperature (25°C) PMID:11486042
- RPB9: null, classical genetics, reduced temperature (12°C) PMID:1918023; null, classical genetics, reduced temperature (13°C) PMID:12395202
- RPC19: reduction of function, classical genetics, reduced temperature (18°C), reduced growth at 18 °C, indicative of ribosome biogenesis defect PMID:28973381
- RPC34 (DNA-directed RNA polymerase III subunit C34): conditional, classical genetics, reduced temperature PMID:1400451
- RPC40 (DNA-directed RNA polymerase core subunit RPC40): conditional, classical genetics, reduced temperature (20°C) PMID:8516295
- RPL1B: null, systematic mutation set, reduced temperature (15°C), growth is reduced by 50% of more relative to wt after exposure to reduced temperature for 20 hours a PMID:18245339
- RPL21A: null, systematic mutation set, reduced temperature (15°C), growth is reduced by 50% of more relative to wt after exposure to reduced temperature for 20 hours a PMID:18245339
- RPL22A: null, classical genetics PMID:27478489
- RPL33A: null, classical genetics, reduced temperature (18°C) PMID:17548477; reduction of function, classical genetics, reduced temperature (18°C) PMID:17548477; null, classical genetics, reduced temperature (18°C) PMID:35994100; 1 more
- RPO21: conditional, classical genetics, reduced temperature (12°C) PMID:2406567
- RPO26: conditional, classical genetics, reduced temperature (12°C) PMID:12697831
- RPO31: reduction of function, classical genetics, reduced temperature (22°C) PMID:33148458; reduction of function, classical genetics, reduced temperature (22°C), no growth PMID:33148458
- RPS12 (40S ribosomal protein eS12 RPS12): null, classical genetics, reduced temperature (22°C) PMID:32408794
- RPS20: conditional, classical genetics, reduced temperature (16°C) PMID:32790018
- RPS26A: reduction of function, classical genetics, increased 40S ribosomal subunits, suggesting decreased 80S ribosome assembly PMID:27303706
- RPS30B: null, systematic mutation set, reduced temperature (15°C), growth is reduced by 50% of more relative to wt after exposure to reduced temperature for 20 hours a PMID:18245339
- RPS31: null, classical genetics, reduced temperature (22°C) PMID:32408794
- RRP6 (exosome nuclease subunit RRP6): conditional, classical genetics, reduced temperature (14°C) PMID:9582370
- RRP8: reduction of function, classical genetics, reduced temperature (19°C), similar cold sensitivity seen in mutant alleles rrp8-G209R and rrp8-G209A PMID:23180764
- RRS1: conditional, classical genetics, reduced temperature (16°C) PMID:19202276
- RTF1: null, classical genetics, reduced temperature (13°C) PMID:12395202
- RTT103: null, classical genetics, reduced temperature (20°C) PMID:19806183
- RVB2: reduction of function, classical genetics, reduced temperature (16°C) PMID:11604509
- SAC1: conditional, classical genetics, reduced temperature (14°C) PMID:2656401; null, classical genetics, reduced temperature (14°C) PMID:2656401; conditional, classical genetics, reduced temperature (11°C) PMID:9267436; 5 more
- SAC3: null, classical genetics, reduced temperature (20°C) PMID:19806183
- SAC7: null, classical genetics, reduced temperature (12°C), null mutants are essential for growth at reduced temperatures PMID:2183030; null, classical genetics, reduced temperature (10°C), suppressed by addition of palmitoleic acid (1 uM) or benzyl alcohol (1mM), while oleic acid (10uM) f PMID:23071506
- SAM50: conditional, classical genetics, reduced temperature (15°C) PMID:14699090
- SAP155: null, systematic mutation set, reduced temperature (15°C), growth is reduced by 50% of more relative to wt after exposure to reduced temperature for 20 hours a PMID:18245339
- SAS3: reduction of function, classical genetics, reduced temperature (16°C), growth defect at 16 °C PMID:38914563
- SCH9: null, classical genetics, reduced temperature (12°C) PMID:22747505
- SCS2: null, classical genetics, reduced temperature (20°C), effect is slight PMID:19806183
- SDS22 (type 1 protein phosphatase-activating protein SDS22): reduction of function, classical genetics, reduced temperature (14°C) PMID:23275890
- SEC22: null, systematic mutation set, reduced temperature (15°C), growth is reduced by 50% of more relative to wt after exposure to reduced temperature for 20 hours a PMID:18245339
- SEC3: conditional, classical genetics, reduced temperature (23°C) PMID:23447703
- SEC4: conditional, classical genetics, reduced temperature (23°C) PMID:23447703
- SEC61: conditional, classical genetics, reduced temperature (17°C) PMID:9303298; conditional, classical genetics, reduced temperature (17°C), strong Cs growth defect on rich and minimal medium; cold sensitivity is N-terminal histidine tag dep PMID:9843581; conditional, classical genetics, reduced temperature (17°C), strong Cs growth defect on rich medium but forms small colonies on minimal medium; cold sensitivity  PMID:9843581; 4 more
- SEN1: conditional, classical genetics, reduced temperature (16°C), severe sensitivity; also observed at 23 deg C PMID:25116135; conditional, classical genetics, reduced temperature (16°C), mild cold sensitivity; also observed for sen1-delta4-964 PMID:25116135
- SEN2: conditional, classical genetics, reduced temperature (15°C), growth rate is 60% of wild type PMID:2182322
- SER1: null, systematic mutation set, reduced temperature (15°C), growth is reduced by 50% of more relative to wt after exposure to reduced temperature for 20 hours a PMID:18245339
- SFI1: conditional, classical genetics, reduced temperature (18°C), grows significantly slower at reduced temperature PMID:17392514; conditional, classical genetics, reduced temperature (18°C), grows slower at reduced temperature PMID:17392514
- SGV1: conditional, classical genetics, reduced temperature (12°C), weakly cold sensitive PMID:12972617; conditional, classical genetics, reduced temperature (12°C), weakly cold sensitive; partially suppressed by BUR2 overexpression PMID:12972617; conditional, classical genetics, reduced temperature (12°C) PMID:12972617; 1 more
- SHE3: null, systematic mutation set, reduced temperature (15°C), growth is reduced by 50% of more relative to wt after exposure to reduced temperature for 20 hours a PMID:18245339
- SHP1: null, classical genetics, reduced temperature (14°C) PMID:23418575
- SHS1: null, classical genetics, restrictive temperature (20°C) PMID:17603111
- SIT4: null, classical genetics, reduced temperature (12°C) PMID:27864078
- SKI2: unspecified, classical genetics, reduced temperature (8°C), in a host containing M1 or M2 dsRNA PMID:6371496
- SKI3 (SKI complex subunit tetratricopeptide repeat protein SKI3): null, classical genetics PMID:2660461; unspecified, classical genetics, reduced temperature (8°C), in a host containing M1 or M2 dsRNA PMID:6371496
- SKI6: unspecified, classical genetics, reduced temperature (8°C), in a host containing M1 or M2 dsRNA PMID:6371496
- SKI7: unspecified, classical genetics, reduced temperature (8°C), in a host containing M1 or M2 dsRNA PMID:6371496
- SKI8: unspecified, classical genetics, reduced temperature (8°C), in a host containing M1 or M2 dsRNA PMID:6371496
- SLA2: null, classical genetics, reduced temperature (14°C) PMID:8335689
- SLG1: null, classical genetics, reduced temperature (12°C) PMID:22747505
- SLM4: null, systematic mutation set, reduced temperature (15°C), growth is reduced by 50% of more relative to wt after exposure to reduced temperature for 20 hours a PMID:18245339
- SLM6: null, systematic mutation set, reduced temperature (15°C), growth is reduced by 50% of more relative to wt after exposure to reduced temperature for 20 hours a PMID:18245339
- SLT2: null, classical genetics, reduced temperature (12°C) PMID:22747505
- SLU7: conditional, classical genetics, reduced temperature (18°C) PMID:1406691
- SMC5: conditional, classical genetics, reduced temperature (18°C), compromised growth kinetics at lower temperatures PMID:25135640
- SMD1: conditional, classical genetics, elevated temperature (37°C) PMID:10747032
- SND2 (Snd2p): null, classical genetics, reduced temperature (15°C) PMID:21912603
- SND3: null, systematic mutation set, reduced temperature (15°C), growth is reduced by 50% of more relative to wt after exposure to reduced temperature for 20 hours a PMID:18245339
- SNF1 (AMP-activated serine/threonine-protein kinase catalytic subunit SNF1): null, classical genetics, reduced temperature (12°C) PMID:27864078
- SNF6: null, systematic mutation set, reduced temperature (15°C), growth is reduced by 50% of more relative to wt after exposure to reduced temperature for 20 hours a PMID:18245339
- SNM1 (Snm1p): conditional, classical genetics, reduced temperature (17°C), several other alleles show same phenotype PMID:10523674
- SNR19: conditional, classical genetics, reduced temperature (16°C) PMID:23393194
- SNU114: conditional, classical genetics, reduced temperature (17°C) PMID:12736260
- SNU66: null, classical genetics, reduced temperature (16°C) PMID:11720284; null, classical genetics, reduced temperature (20°C) PMID:19806183
- SPB1: conditional, classical genetics, reduced temperature (18°C) PMID:2673535; null, classical genetics, reduced temperature (17°C) PMID:15546625
- SPC72: null, classical genetics, reduced temperature (17°C) PMID:9718373
- SPP41 (Spp41p): conditional, homozygous diploid, reduced temperature (13°C) PMID:8005438
- SPT20: null, classical genetics, reduced temperature (23°C) PMID:33831401
- SPT5: reduction of function, classical genetics, reduced temperature (17°C) PMID:21357739
- SPT7: null, classical genetics, reduced temperature (23°C) PMID:33831401
- SRB5: null, classical genetics, reduced temperature (13°C) PMID:12395202
- SRP1: conditional, classical genetics, reduced temperature (18°C) PMID:18984568
- SRP54: reduction of function, classical genetics, room temperature (20°C) PMID:33053321
- SSC1: conditional, classical genetics, reduced temperature (23°C) PMID:10430932; conditional, classical genetics, reduced temperature (23°C) PMID:15642367
- SSL1: conditional, classical genetics, reduced temperature (23°C) PMID:7891722
- SSQ1 (Hsp70 family ATPase SSQ1): null, classical genetics, reduced temperature (23°C) PMID:8707841
- SSZ1: null, classical genetics, reduced temperature (20°C) PMID:17901048
- STB5: null, classical genetics PMID:11353088
- SUA7: reduction of function, classical genetics PMID:1547497
- SUM1 (Sum1p): null, classical genetics, reduced temperature (14°C) PMID:20608984
- SUP45 (translation termination factor eRF1): reduction of function, classical genetics, reduced temperature (19°C) PMID:20444877
- SWA2: null, classical genetics PMID:17438278
- SWI4: null, classical genetics, reduced temperature (12°C) PMID:22747505
- SWI6: null, classical genetics, reduced temperature (12°C) PMID:22747505
- SWM2: null, classical genetics, reduced temperature (15°C) PMID:12489128
- TCP1: conditional, classical genetics, reduced temperature (15°C), arrest as budded cells of variable size; linear growth increase PMID:1901944
- TFA1: conditional, classical genetics, reduced temperature (15°C) PMID:9271406
- TFG1: conditional, classical genetics, reduced temperature (23°C), poor growth at both 16 deg C and 23 deg C PMID:15572698
- TGS1 (RNA methyltransferase): null, classical genetics, reduced temperature (23°C) PMID:18775984
- THP1: null, classical genetics, reduced temperature (15°C) PMID:10514570
- THR1: null, classical genetics, reduced temperature (6°C) PMID:20305002
- THR4 (threonine synthase THR4): null, systematic mutation set, reduced temperature (15°C), growth is reduced by 50% of more relative to wt after exposure to reduced temperature for 20 hours a PMID:18245339; null, classical genetics, reduced temperature (6°C) PMID:20305002
- TIF3 (Tif3p): null, classical genetics, reduced temperature (20°C) PMID:8404865; null, classical genetics, reduced temperature (18°C) PMID:23184954
- TIF4631: conditional, classical genetics, reduced temperature (18°C) PMID:8336723; null, classical genetics, reduced temperature (20°C) PMID:19806183
- TIM10: conditional, classical genetics, reduced temperature (24°C) PMID:19037098
- TIM18: null, classical genetics, glucose medium | reduced temperature (24°C) PMID:10637294
- TIM22: reduction of function, classical genetics, dextrose | reduced temperature (24°C) PMID:32591483; reduction of function, classical genetics, lactate | reduced temperature (24°C) PMID:32591483
- TIP1: overexpression, homozygous diploid, reduced temperature (10°C) PMID:25725023
- TOA1: conditional, classical genetics, reduced temperature (17°C) PMID:7862117
- TOM40: conditional, classical genetics, reduced temperature (14°C) PMID:12743032
- TRA1: dominant negative, classical genetics, reduced temperature (16°C), reduced growth relative to wt PMID:18950642
- TRL1: conditional, classical genetics, reduced temperature (18°C) PMID:15923379
- TRM112: null, classical genetics, reduced temperature (23°C) PMID:22493060
- TRP1: null, classical genetics PMID:9301019; null, systematic mutation set, reduced temperature (15°C), growth is reduced by 50% of more relative to wt after exposure to reduced temperature for 20 hours a PMID:18245339; null, classical genetics, reduced temperature (15°C) PMID:27864078
- TRP4: null, systematic mutation set, reduced temperature (15°C), growth is reduced by 50% of more relative to wt after exposure to reduced temperature for 20 hours a PMID:18245339
- TRP5: null, systematic mutation set, reduced temperature (15°C), growth is reduced by 50% of more relative to wt after exposure to reduced temperature for 20 hours a PMID:18245339
- TRR4: reduction of function, classical genetics PMID:14657028
- TRS23: reduction of function, classical genetics, reduced temperature (16°C) PMID:22645708
- TUB1: conditional, classical genetics, reduced temperature (15°C) PMID:7622604; null, heterozygous diploid, reduced temperature (15°C), hemizygous diploid is more sensitive to cold than wt PMID:36719400
- TUB2: conditional, classical genetics, reduced temperature (14°C) PMID:7806575; reduction of function, classical genetics, restrictive temperature (10°C) PMID:21042413; conditional, classical genetics, elevated temperature (18°C), growth strongly impaired at reduced temperature PMID:39955777
- UBA1: reduction of function, classical genetics, reduced temperature (14°C) PMID:30054382
- UBP10: null, classical genetics, reduced temperature (15°C) PMID:11076031
- UBP15: null, classical genetics, reduced temperature (15°C) PMID:11076031
- UGO1: null, classical genetics, reduced temperature (18°C) PMID:11274415
- ULP1: conditional, classical genetics, reduced temperature (14°C) PMID:15169880
- URA7: null, classical genetics, reduced temperature (20°C) PMID:19806183
- UTP23: unspecified, classical genetics, reduced temperature (20°C) PMID:24152547
- VID24: null, systematic mutation set, reduced temperature (15°C), growth is reduced by 50% of more relative to wt after exposure to reduced temperature for 20 hours a PMID:18245339
- VPS54: null, systematic mutation set, reduced temperature (15°C), growth is reduced by 50% of more relative to wt after exposure to reduced temperature for 20 hours a PMID:18245339
- YAR1: null, classical genetics, reduced temperature (25°C) PMID:22570489
- YBR287W (uncharacterized protein): null, classical genetics, synthetic complete medium (SC) | reduced temperature (15°C), phenotype is also observed in the W303 and CEN.PK2 backgrounds PMID:10341424
- YDJ1: null, systematic mutation set, reduced temperature (15°C), growth is reduced by 50% of more relative to wt after exposure to reduced temperature for 20 hours a PMID:18245339
- YDR008C: null, systematic mutation set, reduced temperature (15°C), growth is reduced by 50% of more relative to wt after exposure to reduced temperature for 20 hours a PMID:18245339
- YDR442W: null, systematic mutation set, reduced temperature (15°C), growth is reduced by 50% of more relative to wt after exposure to reduced temperature for 20 hours a PMID:18245339
- YKE2: null, classical genetics, reduced temperature (14°C) PMID:9463374
- YME1: null, classical genetics, glucose | reduced temperature (14°C), unable to grow on rich glucose medium, but able to grow on glycerol, a non-fermentable carbon source PMID:8514129
- YPK1: null, classical genetics, reduced temperature (26°C) PMID:12221112
- YPT1: conditional, classical genetics, reduced temperature (14°C), viability decreased rapidly with >50% inviable after 24 hrs, and only 10% viable after 48 hrs PMID:3302675; conditional, classical genetics, reduced temperature (14°C) PMID:18568365
- YPT6: null, classical genetics, reduced temperature (14°C) PMID:12401784
- YRB2: null, classical genetics, reduced temperature (14°C) PMID:9121474; null, classical genetics, reduced temperature (14°C) PMID:16143306
- YSH1: conditional, classical genetics, reduced temperature (15°C), no growth PMID:18971324
- YVH1: null, classical genetics, reduced temperature (13°C) PMID:10572263; null, classical genetics, reduced temperature (13°C), defect can be complemented by expression of the Yvh1p RING-like domain PMID:19114459
- ZUO1: null, classical genetics, reduced temperature (23°C) PMID:17242366; null, classical genetics PMID:17438278
